# water channel activity

Organism: Drosophila melanogaster
Source: Gene Ontology annotations
Aspect: molecular function
Evidence codes: IBA biological aspect of ancestor; IDA direct assay; IEA electronic annotation; IMP mutant phenotype; ISS sequence or structural similarity

Enables the energy-independent facilitated diffusion of water through a transmembrane aqueous pore or channel.

Genes annotated directly (3):
- Eglp2 (Entomoglyceroporin 2): enables, IMP PMID:31907321; IBA
- Prip (prip): enables, IMP PMID:31907321; IBA
- Drip (drip): enables, IDA PMID:15800049; IMP PMID:31907321; ISS; IBA; 1 more

Genes annotated directly: enables, IBA (4):
Eglp4, Eglp3, AQP, Eglp1

Identifier: GO:0015250
Parent terms: is a water transmembrane transporter activity; is a channel activity
